Organism: Homo sapiens
Source: miEAA, miRPathDB GO Biological process mature

microRNAs (19):
- hsa-miR-324-3p
- hsa-miR-422a
- hsa-miR-29b-1-5p
- hsa-miR-628-5p
- hsa-miR-34c-5p
- hsa-miR-203a-3p
- hsa-miR-145-5p
- hsa-miR-381-3p
- hsa-miR-210-3p
- hsa-miR-199a-5p
- hsa-miR-214-3p
- hsa-miR-155-5p
- hsa-miR-200a-3p
- hsa-miR-300
- hsa-miR-590-5p
- hsa-miR-29b-3p
- hsa-miR-21-5p
- hsa-miR-18a-5p
- hsa-miR-497-5p

microRNA set: cranial skeletal system development
